Phenotype: Abnormal temporal bone morphology
Species: Homo sapiens
Database: Human Phenotype Ontology gene annotations
Description: Abnormality of the temporal bone of the skull, which is situated at the sides and base of the skull roughly underlying the region of the face known as the temple.
Identifier: HP:0009911
Synonyms: Abnormality of the temporal bone
Parent terms: is a Abnormal skull morphology
Child terms with annotated genes: Temporal bossing (3)

Genes with this phenotype in their diseases (2):
- GDF3 (growth differentiation factor 3): microphthalmia, isolated, with coloboma 6 (OMIM:613703, 1/2)
- GDF6 (growth differentiation factor 6): microphthalmia, isolated, with coloboma 6 (OMIM:613703, 1/2)

Further genes annotated to more specific terms (3):
- CEP57 (centrosomal protein 57)
- FGFR3 (fibroblast growth factor receptor 3)
- POR (cytochrome p450 oxidoreductase)
